# chondrocyte hypertrophy (GO:0003415)

Organism: Homo sapiens
Source: miEAA, GO Annotations indirect mature

microRNAs (36):
hsa-let-7b-5p, hsa-miR-1-3p, hsa-miR-101-3p, hsa-miR-101-5p, hsa-miR-105-5p, hsa-miR-124-3p, hsa-miR-1247-5p, hsa-miR-1323, hsa-miR-136-5p, hsa-miR-138-5p, hsa-miR-140-5p, hsa-miR-145-5p, hsa-miR-199a-5p, hsa-miR-206, hsa-miR-3194-3p, hsa-miR-329-3p, hsa-miR-335-5p, hsa-miR-338-5p, hsa-miR-362-3p, hsa-miR-3714, hsa-miR-3910, hsa-miR-4691-5p, hsa-miR-4793-5p, hsa-miR-495-3p, hsa-miR-506-3p,
hsa-miR-515-5p, hsa-miR-5196-3p, hsa-miR-519e-5p, hsa-miR-524-5p, hsa-miR-548o-3p, hsa-miR-5691, hsa-miR-592, hsa-miR-6792-3p, hsa-miR-6805-3p, hsa-miR-6884-3p, hsa-miR-8485
